Organism: Homo sapiens
Source: Gene Ontology annotations
Aspect: cellular component
Evidence codes: IEA electronic annotation

Genes annotated directly: part of, IEA (6):
- EXOSC4 (exosome component 4)
- EXOSC5 (exosome component 5)
- EXOSC7 (exosome component 7)
- EXOSC8 (exosome component 8)
- EXOSC9 (exosome component 9)
- PNPT1 (polyribonucleotide nucleotidyltransferase 1)

Further genes annotated to more specific terms (19):
- C1D (C1D nuclear receptor corepressor)
- CARHSP1 (calcium regulated heat stable protein 1)
- DIS3
- DIS3L
- EXOSC1 (exosome component 1)
- EXOSC10 (exosome component 10)
- EXOSC2 (exosome component 2)
- EXOSC3 (exosome component 3)
- EXOSC6 (exosome component 6)
- GTPBP1 (GTP binding protein 1)
- KHSRP (KH-type splicing regulatory protein)
- LAS1L (LAS1 like ribosome biogenesis factor)
- MPHOSPH6 (M-phase phosphoprotein 6)
- MTREX (Mtr4 exosome RNA helicase)
- NVL (nuclear VCP like)
- PAN2 (poly(A) specific ribonuclease subunit PAN2)
- PAN3 (poly(A) specific ribonuclease subunit PAN3)
- SUPV3L1 (Suv3 like RNA helicase)
- WDR74 (WD repeat domain 74)

GO term: exoribonuclease complex
A protein complex which is capable of exoribonuclease activity.
Identifier: GO:1905354
Parent terms: is a catalytic complex
Child terms with annotated genes: exosome (RNase complex) (20); PAN complex (2); mitochondrial degradosome (2); Las1 complex (1)
